Organism: Homo sapiens
Source: GenCC gene-disease validity submissions

Genes (1):
- H4C3 (H4 clustered histone 3): moderate (autosomal dominant, Ambry Genetics); strong (autosomal dominant, G2P) PMID:28920961; strong (autosomal dominant, PanelApp Australia) PMID:28920961 PMID:35202563

Disease: Tessadori-van Haaften neurodevelopmental syndrome 1
Identifier: MONDO:0030729
